# CBF2 binding targets

Organism: Arabidopsis thaliana
Source: Plant Cistrome DAP-seq (O'Malley et al. 2016)
Assay: DAP-seq on native, methylated leaf genomic DNA
Peaks: 3345
Target rule: peak summit from 1,000 bp upstream to 200 bp downstream of the gene start

Genes with a peak near their start (1182):
AT3G59052, AUF2, AT1G20490, AT1G05140, AT2G42270, AT2G35540, GolS1, HIPP20, AT1G06640, AT4G16510, AT3G56470, PORB, GLR2.2, AT5G02450, AT4G23420, MEF20, REP, CEN2, NIG, AT1G70150, AT1G34220, AT5G41280, AT3G05640, AT4G14096, AT5G42860,
AT1G66650, AT3G17675, AT3G14820, GH9B18, AT2G34530, AT5G26790, AT3G10440, AT1G69480, BHLH92, FADA, AT3G03070, GATA11, AT3G26930, AT1G55365, AT2G31010, GLC, AT4G31290, CYP76C6, AT1G61750, AT3G26782, H2AXA, TSF, ENODL1, AKRP, AT5G15581,
AT3G05000, AT1G63230, AT2G01720, AT4G11845, HAC5, NUDT2, AT5G61710, AT5G58100, YUC7, AT1G59833, AT1G04560, ERD10, AT1G35550, AT5G10820, AT3G02645, AT4G19670, AT1G67350, AT3G60450, AT3G25716, CYSA, AT1G33440, AT1G68270, AT1G11850, MPK20, AT2G41890,
GRP9, IDD11, AT1G56385, AT3G23420, AT2G17845, AT2G41470, FRS6, BSK7, HKL3, AT4G09530, AT1G03350, AT2G37370, UTR1, AT1G68500, COL4, ATMAP4K ALPHA1, AT5G10130, NAP57, AT1G22065, AT4G35730, AT5G50100, AT2G43445, AT5G17460, AT2G16810, LOI1,
NTMC2T5.2, AT5G11225, DGK7, AT1G04625, EMB1923, AT4G31030, MSL3, AT2G37820, AT2G20780, MLP28, AT5G44320, AT4G17453, AT3G50751, AT2G33260, AT3G06778, RGF6, TAS3b, PSBO1, AT3G11180, AT3G25210, AT5G06755, DEP, SPPL5, AT3G18870, AT4G27020,
AT1G19290, MIR398a, AT3G05670, UGT72B3, AT2G25697, AT2G31930, AT2G42310, AT4G12650, AT4G22160, AT3G10439, AT3G60290, AT3G53600, cPT5, AT2G31940, AT5G49920, AT2G37585, FBW2, RAD23B, GSTU6, AT2G05812, AT3G49925, AT5G17795, AT2G04090, AT2G36895, AT4G18680,
FT1, AT3G55350, PRP40C, ROPGEF11, PUB17, ATCSA-1, AT1G10865, MYBC1, EMB1674, AT5G03030, AT1G57610, AT2G39710, CHR1, AT1G62730, AT2G27430, AT5G02960, AT3G18880, AT5G11900, AT5G55855, RLK902, GG1, RECQ4A, AT4G32290, AT1G78530, AMT1;3,
RAP2.6, AT2G31005, AT3G02750, GCR1, AT3G51750, SLK1, BETA-VPE, AIRP2, AT1G71828, AT3G06545, AT4G29560, AT1G64890, NP3, AT5G01170, AT4G10270, AT2G22280, AT4G11177, AT2G41440, AT3G55930, IQD20, AT4G30460, ALF4, AT1G60525, E13L3, AT5G40310,
AT5G49555, AT4G17180, AT1G71850, AT2G20784, PAD2, OSM34, HSF1, AT5G11425, RACK1C_AT, AT4G16140, AT4G34415, AT5G51180, PES2, AT1G10410, Hop2, AT2G45670, AT1G49280, ZIP3, BSK9, AT3G63360, AT2G02061, AT4G18030, AT1G71950, NRT2:1, AT5G39090,
CSI1, GTE7, AT5G41940, AT1G78760, AT4G35725, MIR168b, AT2G42320, AT3G29240, ATB BETA, AT3G21900, AT1G62333, AT5G33330, AT3G48550, ROC3, AT1G74350, AT3G62380, PWP2, PYL7, AT2G16660, AT5G19960, MTM1, AT1G26270, TPR3, CAM5, AT5G66060,
AT1G18490, AT3G14431, HTA12, RGL3, AT3G15710, IQD3, KIN2, AT5G59840, PDV1, AT4G01640, AT2G41342, AT1G16850, ERD7, AT3G14890, NRAMP2, AT4G36010, AT1G77940, AT5G01150, AT5G06865, AT1G18486, PDIL5-4, LBD11, AT2G39650, PSB29, AT5G66840,
TCP11, AT5G39940, COR15B, CLT3, AT5G49800, AT5G37480, AT1G77880, AT3G27025, AT1G10770, MIR824, IRT2, VAB1, TRP1, AT5G02021, SCL14, AT1G77680, AT5G38720, AT1G01471, AT1G20132, UDG4, EXO70D1, AT5G19070, AT3G62200, NAR1, AAE12,
AT1G67900, AT1G58170, AT4G30650, ARC6, CLPS3, RIC1, RMR1, SUVR4, THIC, AT1G72190, GDU6, AT3G57450, AT3G02640, PP2-B15, CYSB, VLN3, AT3G05345, AT3G21460, AT4G14500, PRA1.G1, AT5G06980, AT5G62290, AT2G24560, OEP16-1, VDAC2,
PIS2, AT5G52660, AT5G64090, AT1G50660, AT4G10140, AGL98, AT5G43020, AT1G06070, AT3G50845, ABO5, AT1G63310, AT5G44850, AT3G02290, AT1G27890, TRS120, IRT3, CYP76C2, AT5G17500, AT4G15820, GMII, AT5G20890, PUB18, AT2G01021, RAD23A, FP6,
AT1G08890, TCP17, AXS2, AT1G62301, AT4G34480, POLA3, AHP5, MRPL11, AT5G16100, GLY3, PP2A-1, AT2G01970, AT1G63340, eIFiso4G1, AT3G61540, AT3G01560, MOS2, PGPS2, WOX5, AT2G45820, PFK2, SAT32, ELO3, AT4G21930, AT1G11930,
AT5G38730, AT5G40540, AT3G19520, COR47, AT1G19530, AT2G45710, AT2G27830, AT4G38405, RGF2, AT3G52285, EMB1687, AT1G60380, AT4G01400, CPK15, PDC3, ABCG5, AT3G02740, AT3G11773, AT5G11850, AT4G33940, GB2, AT4G33070, AT2G11462, AT3G50682, AT1G53010,
AT4G20190, ChiC, AT2G39805, GlcNAc1pUT1, AT5G47290, AT5G18850, AT2G22900, MIR860, AT1G51410, AT1G51840, AT3G26130, RAD9, FDM3, AT4G13130, AT1G24620, CYP77B1, PAI2, AT2G01008, AT5G67170, AT5G56570, AGL67, AT1G50290, AT1G29720, AT5G22070, MAPKKK18,
AT3G57020, ERF5, AT3G05980, AT3G28330, AT4G29570, AT4G14840, AT1G33170, AT5G20225, AT3G28223, FH8, AT1G50954, AT1G53060, IDD16, AT1G76920, AT2G16290, AT4G26860, AT3G58820, AT3G24190, FIP2, AT4G01410, CYP96A3, EICBP.B, SEC15A, EXLA2, AT4G01000,
AT1G72240, AT4G10740, AT3G25805, PIP1;4, AT2G09838, AT1G68940, VPS46.2, AT2G42170, AT3G17712, ETP1, AT1G19400, AT3G13140, bZIP44, AT4G11876, SS1, CLE41, AT1G78620, PANK2, AT2G37320, AT5G23903, AGF1, AT5G02615, TPI, AT3G16710, AT1G25400,
ASA2, AT5G47300, PLIM2b, AT5G42210, AT5G22840, CER4, UBP7, AT2G14378, PEX12, AT3G12502, FRS9, AT4G24090, AT4G34332, LTP2, AT5G55893, AT3G47540, VPS46.1, AIRP1, CESA1, AT3G52470, AT1G71500, AT1G54670, AT5G07760, PYM, AT5G53050,
AT5G61940, PAP9, AT5G49110, AT1G33265, TRM5, PRA8, PIN5, AT5G48340, PAO3, AT3G49645, ARF16, RWA2, AT5G48020, AT2G37580, AT1G36150, AT5G42570, AGP18, CYP72A7, AT5G19840, AT1G61590, AT2G01020, AT1G10585, Tic20-I, AT1G11380, AT2G04100,
AT3G15240, AT1G66235, AT2G43930, ENODL2, AT1G78070, MENG, AT1G25682, AT3G16840, AT1G29540, GolS3, cpHsc70-2, ACD1-LIKE, KEA1, NG1, AT2G31990, AT1G07870, AT3G11591, AT4G32530, BPM5, TBL19, AT4G38260, PRIN2, AT3G11530, KIN1, GILP,
AT1G64760, AT1G20810, BGLU1, AT3G28980, G3Pp4, FAD6, AT4G11745, AT2G18010, AT5G61495, ABCG32, AT2G03310, AT1G73020, VDAC5, AT3G50850, NATA1, AT3G55430, ABCI21, AT2G34910, AT2G44940, AT3G61260, EPS1, UMAMIT44, AT2G46120, BARD1, RCA,
SYP123, AT1G80130, PYD4, EXPA12, AT5G64480, HAT14, AT2G03330, GSA1, PUX3, AT3G28230, TROL, AT2G24615, AT3G14870, AT4G25930, MGD1, AT5G15610, AT2G13660, AT3G03890, NIC2, AT3G51180, AT2G01990, AT1G80230, AT2G05510, COR15A, PYL12,
AT1G11390, AT2G25185, GIK, AT1G67950, TOR, AT2G43140, LEA14, GPP1, GSTF11, GH9B8, AT3G47800, AT1G10090, PGGT-I, AT4G32190, AT5G61412, UMAMIT32, AT3G42148, AT1G55625, AT3G57540, ABR1, AT2G29620, AT5G17830, AT2G37310, AT3G06170, AT5G66150,
CLC-D, ACHT3, COR413-PM1, EXL7, PnsB2, SULTR1;3, UNE9, CYP71B10, AT2G32090, AT5G42370, AT5G49900, AT3G20390, PRA1.B2, MCT2, AT3G14220, MRLK, AT5G21020, AT2G45700, AT5G19370, DPMS2, AT3G19200, AT1G52100, UGT78D3, TLP-3, AT2G01070,
AT2G39600, PPT2, AT3G28700, AT3G01520, SLP2, BAG4, TOPP9, UVI4, AT4G23760, ABCG12, AT1G76020, AT4G03610, PP7, AT1G65342, AT5G07030, AT3G09030, AT5G14540, AT3G09505, AT1G52270, AT5G44720, IAA28, LDL1, AT1G33530, AT1G34047, MGT4,
GSL12, HAM2, AT5G45910, AT1G28685, SPDS3, AT1G77840, VEP1, WNK4, GATA12, AT3G30460, AT4G39838, Cpn60alpha2, AT4G38760, AT2G22590, AT3G46050, AT4G34412, MIR868, AT2G16360, RKP, AT2G27630, AT3G57570, AT1G73875, AT4G31270, AT5G47660, ERD14,
AT3G61200, AT5G01595, TBL2, AT2G27500, RABA3, AT3G09980, AT4G01140, ACBP5, TET3, AT1G54890, WIP4, AT2G40233, AT4G09560, SUN1, SWEET10, AT4G30830, MAGO, AT1G53935, AT3G24710, AT2G43630, PLA-I{beta]2, OBP1, AT4G36640, DPA4, AT3G09870,
AT2G37980, NPX1, AT2G04280, RPE, emb2742, AT1G32172, AT4G38140, CESA5, AT4G00467, CRF3, AT2G01010, SUN2, AT4G25660, TAF13, AT4G27560, AT1G11550, OLEO4, PP2-A13, AT5G16280, EMB3135, YLS9, PLP3b, AT1G24600, AT1G11640, AT2G14255,
XTH12, AT4G01985, AT3G14430, SERAT1;1, AT5G23950, AT1G23600, AT3G19500, AT1G79160, SQP2, AT5G19030, RAD4, ATAF2, AT2G17280, AT3G24518, LEA4-5, ABF1, AT4G12825, AT1G26650, ZAT6, LRS1, RECQL2, JAX1, SRT1, UBC13, POM1,
RD20, AT3G50380, AT5G03990, AT2G30780, bZIP16, RGF9, AT5G57887, AT5G01970, GONST2, PP2C5, AT3G07870, MEF21, AT2G01023, PDIL1-5, AT4G04340, CCP2, SOL1, AT1G28570, AT1G16858, ZIP5, CPK4, AT4G31480, APG8A, AT5G22100, PRN,
AT4G39570, AT3G42150, AT3G15180, AT1G68570, AT1G54420, RAS1, NDF5, AT4G10130, AT1G44780, AT4G13110, AT5G53260, AT1G67310, U2AF35B, BGLU9, AT5G17540, AT5G37170, AT2G19780, AT3G25640, AT2G34970, AT4G16500, AT5G26740, AT5G11770, AT5G35870, AT2G23118, AT4G21926,
AT1G80245, AT3G03280, EXPB3, AT5G61510, MTHFR1, AT3G55940, AT1G71410, XTH6, AT5G15910, AT4G33060, SCL28, HVA22D, AGL58, PGM2, AT5G15140, AT4G31470, LTI30, AT1G78010, AT3G25577, BTI3, AT5G47229, AT4G11180, UCC3, AT3G44950, SMC5,
AT1G04945, DGS1, GH9A1, emb1129, HBT, AT4G02420, AT5G44330, SWEET1, ALMT9, AT2G01060, TTL, AT3G57780, AT3G24860, AT3G06070, AT5G47380, AT2G16990, PRF5, AT3G60897, SPS2F, AT3G50860, HVA22E, PRHA, PPa4, AFH1, LTI78,
AT4G36052, AT3G51390, AT3G19630, AT5G18630, AT2G38870, AT3G54400, BGLU7, AT1G57613, AT1G01210, NFU4, MYB65, AT2G42550, ZF14, BT3, EDA3, AT4G27530, GSTF7, AT3G45245, NIC3, PLP3a, AT5G22545, AT4G02540, MORF3, AT4G33930, AT4G15620,
AT1G32290, PGIP1, AT3G19340, AT1G04684, RABA1f, NF-YC1, AT4G24805, ATS9, KNATM, AT1G50450, AT1G09483, PAPS3, AT2G45990, AT1G23300, AT5G54720, SDH2-1, AT5G57300, AT1G17350, MYB25, AT2G33170, AT2G41231, AT4G23950, CYP705A4, AT1G44770, LBA1,
EMB3011, MTHFR2, AT5G63930, AT2G37810, EXL4, GSTF6, AT1G24420, CYP96A5, AT2G38010, AT5G54300, ACR7, A/N-InvA, AT3G62620, HOS1, MPK4, PERK15, SHM4, SSI2, AT4G19720, AT1G67620, EMB2730, CYP707A4, AT4G17760, FZF, VIP2,
QUA1, FIP1, LCR72, AT5G26912, AT4G14090, SYP21, AT4G08867, DGR1, AT3G55570, AGL15, AT4G24170, ProT3, AT3G02900, AT1G15590, SNRK2.1, OZS1, VPS20.1, LSH2, AT4G21920, AT3G60730, AT5G23900, APEM9, NF-YA10, AT5G60460, AT4G16855,
AT1G53633, AT2G47710, RALFL24, AT2G29654, AT1G55630, AT1G79170, RABH1d, AT4G12820, AT5G19485, NAGS1, AT5G13200, AT3G09860, AT1G30800, PRK5, AT5G19950, GAE6, AT1G29041, SIS, YAB5, AT3G24840, AT1G44542, BGAL3, PBC2, AT3G10350, PK1B,
AT1G26640, AT2G40400, AT2G01422, AT5G11325, AT5G45920, AT3G48240, AT1G77640, ALC, AT5G25754, AT2G47720, SYP32, AT3G22070, AT1G36030, AT5G39410, ACBP4, AT4G03120, AT1G77830, AT5G24580, SPY, CRF4, AT2G36600, AT5G63100, AT5G49138, AT1G11125, PAG1,
AT1G16800, SPHK2, AT1G75388, AT4G09649, CSY3, BZO1, AT2G36570, GR1, AT5G11810, CLE43, RLP33, AT5G57310, AT1G49475, ATI1, AT3G26460, ARSK1, AT4G38401, SLD1, NAC069, AT5G25752, AT1G14680, AT1G79660, AT5G65620, AT1G21790, AT5G57720,
MUB5, RAP2.1, AT1G13930, MUR3, MIR848, AT4G31460, AT4G23520, AT3G22850, FRS10, CPSF73-II, AT3G50337, AT1G29530, ABCE2, AT3G44840, AT4G24160, AT5G25360, AT2G39540, XIB, AT3G05510, AT5G45730, TBL16, AT1G10980, G6PD5, AT1G57730, AT5G55505,
RD26, ERD3, AT2G34590, PH1, AT3G58210, ALG12, KOM, AT3G25580, AT5G63170, AT5G14680, AT5G51420, AT3G49830, scpl50, MGP1, AT3G55920, PTP1, TAF12, AT2G43620, AT3G57340, AT4G28703, AT2G03230, AT1G49200, AT1G19410, EXLA3, CRY2,
IQD11, UMAMIT16-psi, IAA5, AT1G35430, ASIL2, MES6, ATB' GAMMA, AT3G48237, AT5G49610, RBL3, PUP14, AT1G11560, AT3G55573, AT2G05500, CKS, AT5G60990, AT1G16860, AT2G22088, MAMI, AT4G13615, CXIP1, AT5G62350, AT1G51090, HAG1, LTP12,
AGL14, AT2G23120, BSK10, AT3G53140, AT2G47890, AT5G10350, FRUCT5, AT1G07901, AT4G17560, GTB1, AT4G28200, AT2G40860, AT1G78450, RAB18, AT1G53400, NRP1, Cand2, AT1G12440, AT5G22540, AT2G16800, AT1G69080, AT2G25130, AT2G36320, RCI3, LCR31,
PTAC5, AT1G27640, XLG2, EFR, PHT1;7, AT4G19240, AT1G31240, CAT5, GulLO1, AT4G38410, AT5G41265, AT3G09750, AT5G55508, PERK7, AT5G06750, AT5G46874, AT1G58235, AT5G44980, AT1G19960, HOL2, AT3G09405, AT1G05860, AT1G12411, AT1G27200, LOX5,
AT5G49320, HVA22A, UNG, AT5G20580, AT1G74330, AT3G17080, TRXF1

Family: AP2EREBP
Product: C-repeat/DRE binding factor 2
GEO sample: GSM1925057
